GO term: choriogonadotropin hormone binding
Species: Rattus norvegicus
Database: Gene Ontology annotations
Description: Binding to choriogonadotropin hormone, a heterodimer, with an alpha subunit identical to that of luteinizing hormone (LH), follicle-stimulating hormone (FSH) and thyroid-stimulating hormone (TSH), and a unique beta subunit.
Identifier: GO:0038106
Synonyms: chorionic gonadotrophin binding; chorionic gonadotropin binding
Parent terms: is a hormone binding
Aspect: molecular function
Evidence codes: ISO sequence orthology

Genes annotated directly (1):
- Lhcgr (luteinizing hormone/choriogonadotropin receptor): enables, ISO
